# PMC3060878 F5

Organism: Homo sapiens
Source: Enrichr library PFOCR Pathways 2023
Set type: genes read from a pathway figure of a published paper
Resource: https://pfocr.wikipathways.org/

Genes (9):
- FGF15
- FGF19 (fibroblast growth factor 19)
- KLB (klotho beta)
- CYP7B1 (cytochrome P450 family 7 subfamily B member 1)
- FGF21 (fibroblast growth factor 21)
- FGFR4 (fibroblast growth factor receptor 4)
- CYP27A1 (cytochrome P450 family 27 subfamily A member 1)
- CYP8B1 (cytochrome P450 family 8 subfamily B member 1)
- CYP7A1 (cytochrome P450 family 7 subfamily A member 1)

Study: PMC3060878
